Organism: Homo sapiens
Source: Enrichr library BioPlex 2017
Set type: proteins that physically interact with the named protein or belong to its complex
Resource: http://bioplex.hms.harvard.edu/

Genes (16):
- APLF (aprataxin and PNKP like factor)
- APTX (aprataxin)
- BCKDHA (branched chain keto acid dehydrogenase E1 subunit alpha)
- BCKDHB (branched chain keto acid dehydrogenase E1 subunit beta)
- H2AC11 (H2A clustered histone 11)
- H2AC21 (H2A clustered histone 21)
- HSD17B7 (hydroxysteroid 17-beta dehydrogenase 7)
- LIG3 (DNA ligase 3)
- PARP1 (poly(ADP-ribose) polymerase 1)
- PARP2 (poly(ADP-ribose) polymerase 2)
- PNKP (polynucleotide kinase 3'-phosphatase)
- SSRP1 (structure specific recognition protein 1)
- SUPT16H (SPT16 homolog, facilitates chromatin remodeling subunit)
- TDP1 (tyrosyl-DNA phosphodiesterase 1)
- XPC (XPC complex subunit, DNA damage recognition and repair factor)
- XRCC1 (X-ray repair cross complementing 1)

Gene list: POLB
